GO0035197 sirna binding
Homo sapiens, miEAA, miRWalk GO mature

microRNAs (31):
hsa-let-7a-5p, hsa-let-7b-5p, hsa-let-7e-5p, hsa-miR-107, hsa-miR-122-5p, hsa-miR-124-3p, hsa-miR-148b-3p, hsa-miR-155-5p, hsa-miR-16-5p, hsa-miR-186-5p, hsa-miR-192-5p, hsa-miR-195-5p, hsa-miR-199a-3p, hsa-miR-199a-5p, hsa-miR-19a-3p, hsa-miR-21-5p, hsa-miR-212-3p, hsa-miR-215-5p, hsa-miR-26b-5p, hsa-miR-30a-5p, hsa-miR-30d-5p, hsa-miR-331-3p, hsa-miR-375-3p, hsa-miR-376a-3p, hsa-miR-425-3p,
hsa-miR-652-3p, hsa-miR-671-5p, hsa-miR-802, hsa-miR-92a-3p, hsa-miR-98-5p, hsa-miR-99a-5p
